Set: Minocycline
Species: Homo sapiens
Database: Harmonizome dataset DrugBank Drug Targets
Description: A tetracycline analogue having a dimethylamino group at position 7 and lacking the methyl and hydroxy groups at position 5. (Chemical Entities of Biological Interest Ontology, CHEBI_50694)
Link: http://www.drugbank.ca/drugs/DB01017
Set type: drug
Association: protein-drug associations by manual literature curation
Measurement: association by literature curation

Genes (10):
ALOX5 CASP1 CASP3 CYCS IL1B SLC22A11 SLC22A6 SLC22A7 SLC22A8 VEGFA
